Organism: Gallus gallus
Source: Gene Ontology annotations
Aspect: biological process
Evidence codes: IEA electronic annotation

Genes annotated directly (2):
- KIT (KIT proto-oncogene, receptor tyrosine kinase): involved in, IEA
- NR4A3 (nuclear receptor subfamily 4 group A member 3): involved in, IEA

GO term: positive regulation of mast cell cytokine production
Any process that activates or increases the frequency, rate, or extent of mast cell cytokine production.
Identifier: GO:0032765
Synonyms: up regulation of mast cell cytokine production; up-regulation of mast cell cytokine production; upregulation of mast cell cytokine production
Parent terms: is a regulation of mast cell cytokine production; is a positive regulation of myeloid leukocyte cytokine production involved in immune response
Regulates: positively regulates mast cell cytokine production
